ABalpap
Caenorhabditis elegans, WormBase anatomy annotations

embryonic cell

Identifier: WBbt:0005949
Parent terms: is a embryonic cell

Genes expressed here (5):
- egl-18 (Putative transcription factor egl-18): WBPaper00004833
- elt-6 (Transcription factor elt-6): WBPaper00004833
- hcp-3 (Histone H3-like centromeric protein hcp-3): uncertain, WBPaper00005281
- nhr-2 (Nuclear hormone receptor family member nhr-2): WBPaper00040986 | uncertain, WBPaper00002779
- pes-1 (Forkhead box protein pes-1): WBPaper00040986; WBPaper00001926

Genes expressed here: WBPaper00040986 (18):
tbx-37, his-72, sdz-38, B0310.2, hnd-1, hsp-3, egl-27, F38C2.7, aptf-4, sdz-28, tbx-11, tbx-38, pha-4, skr-8, hmg-11, ref-1, lsy-27, hlh-26
